Phenotype: triangular face
Species: Mus musculus
Database: Mouse Genome Informatics, Mammalian Phenotype annotations of single-gene genotypes
Description: a face whose lower half becomes relatively thin, approaching an appearance of a triangle with a tip facing downwards; usually associated with a prominent forehead and micrognathia
Identifier: MP:0012546
Parent terms: is a abnormal face shape

Genes whose perturbation gives this phenotype (3):
- Adamts2 (ADAM metallopeptidase with thrombospondin type 1 motif 2): Adamts2<tm1Prc>/Adamts2<tm1Prc> PMID:11284712
- Col11a2 (collagen, type XI, alpha 2): Col11a2<tm1Mne>/Col11a2<tm1Mne> PMID:11668593
- Kras (Kras proto-oncogene, GTPase): Kras<tm4.1Bbd>/Kras<tm4.1Bbd> PMID:25359213
